# MP_INCREASED_ERYTHROCYTE_CELL_NUMBER

Organism: Mus musculus
Source: MSigDB 2026.2.Mm, Mammalian Phenotype Ontology

greater number of the cells that transport oxygen, red blood cells, per unit

Members (125):
Tpgs2, Rab3c, Dcc, Slfn14, Smap1, Casp8, Steap3, Ociad1, Gm5127, Vegfb, Svep1, Aftph, Zfp532, Pi4ka, Tcim, Clec10a, Bcl2l11, Adam17, Zfpm1, Cyb561, Dhx15, Luc7l, Gpx7, Prkcd, Dcdc2b,
Zfp276, Cdc20b, Lrfn2, Lmod3, Bpgm, Lpcat2, Nsun2, Uckl1, Rac1, Tfrc, Fam221a, Atp13a3, Slx4, Kit, Ints3, Bcl6b, Rab3il1, Stau2, Ucp1, Luc7l3, Vhl, Egln1, Ctnna2, Epor, Tent5c,
Coro1c, Rab5a, Ubac1, Slc40a1, Fam163a, Zfp760, Jak2, Ccdc183, Clec4g, Lrfn5, Cldn13, Setd6, Ap4e1, Npr3, Ttc39c, Eme1, Mtpap, Myh1, Wdr53, Lcn2, Rad1, Mybbp1a, Amt, Tstd1, Dock6,
Fam110b, Jak1, Epas1, Dpp9, Txnl1, Gpr183, Gpalpp1, Agtr1a, Fam107b, Tmem72, Rxfp2, Phkg2, Ttc7, Stx2, Mccc2, Socs3, Tmcc2, Tet2, Keg1, Wdr45, Mdm4, Cfb, Irgq, Arhgef1, Esr2,
Tmem212, Hbq1a, Wars1, Adamtsl4, Blvra, Lrrc38, Unk, Ank1, Fam83g, Kctd11, Akr1c19, Tppp, Hmbs, Dido1, Foxn2, Ydjc, Pla2g4a, Nfe2l2, Fes, Hmgb3, Arid4a, Slc11a2, Runx1, Asah1, Zswim1

Exact source: MP:0003131
